Organism: Homo sapiens
Source: Harmonizome dataset PhosphoSitePlus Substrates of Kinases
Set type: kinase
Association: substrate-kinase associations from low-throughput or high-throughput phosphoproteomics data
Measurement: association by data aggregation

Genes (7):
- YES1 (YES proto-oncogene 1, Src family tyrosine kinase)
- FYN (FYN proto-oncogene, Src family tyrosine kinase)
- LCK (LCK proto-oncogene, Src family tyrosine kinase)
- SRC (SRC proto-oncogene, non-receptor tyrosine kinase)
- PECAM1 (platelet and endothelial cell adhesion molecule 1)
- LYN (LYN proto-oncogene, Src family tyrosine kinase)
- PTPRC (protein tyrosine phosphatase receptor type C)

Gene set: CSK
c-src tyrosine kinase.  (NCBI Entrez Gene Database, 1445)
Link: http://www.ncbi.nlm.nih.gov/gene/1445
